microRNA set: mesenchymal stem cell differentiation (GO:0072497)
Species: Homo sapiens
Database: miEAA, GO Annotations indirect mature

microRNAs (47):
- hsa-miR-101-3p
- hsa-miR-1226-3p
- hsa-miR-122b-5p
- hsa-miR-124-3p
- hsa-miR-142-3p
- hsa-miR-150-3p
- hsa-miR-155-5p
- hsa-miR-181a-5p
- hsa-miR-183-3p
- hsa-miR-200a-3p
- hsa-miR-200a-5p
- hsa-miR-2113
- hsa-miR-214-3p
- hsa-miR-221-3p
- hsa-miR-30a-5p
- hsa-miR-3144-3p
- hsa-miR-3162-3p
- hsa-miR-320a-3p
- hsa-miR-331-3p
- hsa-miR-34a-3p
- hsa-miR-34a-5p
- hsa-miR-34b-5p
- hsa-miR-34c-3p
- hsa-miR-3688-5p
- hsa-miR-370-3p
- hsa-miR-375-3p
- hsa-miR-3973
- hsa-miR-4255
- hsa-miR-4474-3p
- hsa-miR-4765
- hsa-miR-5010-3p
- hsa-miR-506-5p
- hsa-miR-512-5p
- hsa-miR-520g-3p
- hsa-miR-520h
- hsa-miR-532-3p
- hsa-miR-548l
- hsa-miR-5586-3p
- hsa-miR-607
- hsa-miR-624-3p
- hsa-miR-7108-5p
- hsa-miR-744-5p
- hsa-miR-7849-3p
- hsa-miR-8062
- hsa-miR-875-5p
- hsa-miR-885-5p
- hsa-miR-891a-3p
